Organism: Homo sapiens
Source: Harmonizome dataset CCLE Cell Line Gene CNV Profiles (part 2 of 2)
Set type: cell line
Association: gene-cell line associations by copy number variation of gene across cell lines
Measurement: copy number variation by microarray

Low copy number, continued:
TSBP1, ACOT13, TDP2, C6orf62, KCNJ6, LINC00111, PIK3CG, MX2, RIPK4, HISLA, CHD8, CCDC71L, PNPLA8, EAPP, CFL2, TDP1, H3C8, H2BC10, C14orf119, H4C7, H4C6, H3C7, H2BC9, H2AC4, H2AC2P,
OR10G2, SLC17A4, SLC17A1, CAV2, CAV1, HMGN4, HCG11, LOC285819, BTN1A1, BTN2A2, BTN3A2, OR4E2, BTN2A3P, SLC13A4, TRPV6, BTN3A3, SAFB, LOC339622, OR4K2, GARIN1A, KCP, CALU, RNA5SP244, MIR183, SMKR1,
MIR182, MIR96, OPN1SW, CCDC136, UBE2H, LOC100130705, ATP6V1F, IRF5, NRF1, BTNL2, IQUB, BCAP29, HLA-E, GNL1, MIR877, MUCL3, ABCF1, PPP1R10, MUC22, MRPS18B, PRR3, C6orf15, CDSN, HCG27, CPA1,
MIR335, MEST, CEP41, MESTIT1, POU5F1, TCF19, KLHDC10, CPA2, SSMEM1, TMEM209, CPA5, TSGA13, KLF14, COPG2, MIR29A, MIR29B1, HLA-C, WASL, EHF, HDGFL2, RNF148, RNF133, LOC154872, ABHD4, SLC13A1,
SNORD32B, OR2H2, CALM1, KCTD20, WNT16, OR6S1, IGBP1P1, FANCF, CCDC179, GAS2, MIR4646, APOM, LY6G5C, LY6G5B, CSNK2B, GPANK1, C6orf47, SPTSSA, G2E3, ABCG1, FUT3, FUT5, TES, IFITM4P, DGKI,
RNASE3, LINC01015, MIR4270, DDX39B, ATP6V1G2-DDX39B, SNORD117, LOC100505718, RUNX1-IT1, PARP12, METTL6, SH3BP5-AS1, COL6A4P1, CAPN7, LHFPL3-AS2, LINC01004, SNORD48, HSPA1B, SKIC2, NEU1, SNORD52, SNHG32, CFB, EHMT2, NELFE, SLC44A4,
TRMT61A, ZBTB12, C2, RNASE9, CKB, VWA7, VARS1, SAPCD1, LY6G6C, LY6G6E, LY6G6D, CLIC1, MPIG6B, DDAH2, LY6G6F, ABHD16A, MSH5-SAPCD1, MSH5, BAG5, ANKRD28, SLC26A4, RNASE11, LHFPL3-AS1, COA8, TNXB,
EIF5, SNORA28, CTSG, GZMH, MBIP, GZMB, ZFYVE21, RD3L, GMNN, KIAA0319, CA8, GPR65, XRCC3, KLC1, GPR22, LINC00479, CMA1, ST18, KMT2E-AS1, CBLN3, H3C2, H4C2, SLC17A2, TRIM38, H1-1,
H4C1, H3C1, SLC17A3, RIPOR2, PSMC1, DYRK1A, PTH, H4C8, H1-2, COPB1, CALCA, CALCB, H2BC1, H2AC1, CMAHP, PAMR1, SCGN, PTCSC3, NFATC4, MAP2K2, BTN3A1, PRDM11, TSPAN33, SMO, TPI1P2,
TNPO3, LOC407835, SLC19A1, HCG23, LOC349160, PPP2R3C, RINT1, EFCAB10, DHRS4L1, LINC02903, PSMA6, MDFIC, PSORS1C2, PSORS1C1, CPA4, ZC3HC1, INSM2, LOC100130298, ATP5MJ, CPED1, ING3, HILPDA, NOBOX, PDHX, CYP2R1,
PDE3B, OR4Q3, TAP1, C14orf180, TMEM179, OR4K5, RBM28, IMPDH1, MGC27345, PRRT4, SAAL1, ANKRD9, MRGPRX3, SAA3P, SAA1, LOC494141, LDHA, SAA2-SAA4, SAA4, SAA2, C1QTNF3-AMACR, MIR4309, STAT3, APP, NFKBIA,
RIPK3, CHST1, MIR5707, TSPAN12, KMT2E, GPR68, SVIP, CACTIN-AS1, TBXA2R, GIPC3, LINC00605, TNFAIP2, MPPED2, PTPRZ1, SNX6, MIR637, DAPK3, OCIAD2, HLA-F-AS1, TC2N, NBAT1, PRL, CATSPERB, COLQ, HACL1,
HLA-B, RNASE13, RAB2A, TBXAS1, EAF1, SOX4, HSPA1A, HSPA1L, LSM2, NKX2-8, NKX2-1, PPP1R13B-DT, SFTA3, LEP, SLC26A3, ID4, TDRD9, MX1, COG5, TJP3, LINC00112, APBA3, MATK, MRPL54, RAX2,
NMRK2, CACTIN, PPP1R13B, PIP5K1C, BRMS1L, MIR595, KHNYN, SDR39U1, CDHR3, NRDE2, RASSF10, H1-3, NYNRIN, STRIP2, DOHH, AHCYL2, MFSD12, TEKTIP1, HMG20B, LYN, TMEM168, LSMEM1, SMIM30, GPR85, NRL,
CPNE6, C11orf58, PIK3C2A, HLA-L, BTBD10, FOXN3-AS2, MOK, RPP21, PSORS1C3, MIR3666, ZNF839, CINP, LRRC4, GCC1, FSCN3, PAX4, ARF5, SND1-IT1, HFE, H1-6, H4C3, CNOT4, POT1, PPP2R5C, MIR4710,
VESTAR, INF2, ADSS1, ZBTB42, AKT1, SIVA1, SPTY2D1, TMEM86A, UEVLD, TSG101, MISFA, LDHAL6A, IGSF22, KCNC1, TPH1, MYOD1, MRGPRX4, STAT5A, AASS, WT1, MARK3, GPR37, ADCY4, LTB4R, CIDEB,
LTB4R2, EIF3IP1, SLC1A2, SYPL1, USH1C, CTAGE6, TRIM40, TRIM10, TRIM15, LAMB4, NDUFB1, TRIM26, CPSF2, ATXN3, TLE6, AGPAT1, RNF5, EGFL8, PPT2-EGFL8, PPT2, LOC100507547, PRRT1, SCFD1, CD59, SLC17A6,
ANO5, GNA15, S1PR4, NCLN, GOLGA5, EXOC3L4, FITM1, DCAF11, EMC9, PSME2, PSME1, BAG6, CPNE5, PCK2, SNORA38, LINC00239, LINC00240, FAM177A1, AGER, PBX2, GPSM3, TPMT, NHLRC1, D21S2088E, DGLUCY,
SNORA11B, ATXN7L1, PPP4R3A, SLC10A4, ANG, RNASE4, PARP2, KIF26A, ASPG, BTD, MIR203A, MIR203B, FLNC, METTL15, ARHGEF5, FLRT2, SH3BP5, ORC5, RNF144B, PLEKHJ1, MIR1227, AMH, MIR4321, MIR593, MIR129-1,
ARHGAP5-AS1, PAX9, TBL1X, TSPAN18, ATCAY, SLC25A21-AS1, ZNF800, SMIM13, ERVFRD-1, LINC00958, PSMA1, MIR1247, DIO3, DIO3OS, RRAS2, H3C6, LOC100130357, DOP1B, SIRT5, TBC1D7, NOL7, RANBP9, IFRD1, MIR592, SMIM24,
RALGAPA1, FZR1, PRORP, LRGUK, HTATIP2, PRMT3, OR7E14P, CARMIL3, NUCB2, NCR3LG1, EML5, LINC00642, WDR20, HSP90AA1, UBASH3A, TMEM121, TLE5, RNF182, DBX1, PARVA, TECPR2, COX8C, ZNF425, ZNF786, ZNF398,
CRIP1, CRIP2, TEDC1, LYSET, MOAP1, GON7, CEP170B, UBR7, LDHC, PLD4, AHNAK2, CADPS2, MTA1, TEX22, GPR132, CHGA, CDCA4, ZFR2, UBXN6, ITPK1-AS1, SLC45A2, METTL2B, GRIK1-AS2, GTF2H1, NOP9,
ABTB2, SWAP70, LOC440028, TRIM31, GPR33, HPS5, TRIP11, TAS2R39, LRRC61, ZBED10P, ZNF556, ZNF554, ZNF555, BTBD9, LOC728743, RARRES2, REPIN1, LINC00996, ZNF775, ZNF57, ZNF77, GIMAP8, GIMAP7, RBM24, CELF5,
POLR1H, PPP1R11, GIMAP4, GIMAP2, GIMAP5, GIMAP1, GIMAP1-GIMAP5, GIMAP6, NLRP10, OR10A6, OR10A2, OR10A4, OR2D2, OR2D3, BRAF, RBMXL2, ZNF214, CYB5R2, GADD45B, RNF31, PRRC2A, CHMP4A, NEDD8, NEDD8-MDP1, REC8,
TM9SF1, IPO4, GMPR2, TSSK4, MDP1, TINF2, IRF9, LMNB2, TIMM13, SPPL2B, LSM7, SUPT3H, XKR4, SRPK2, SGTA, SLC39A3, DIRAS1, KDM1B, KIF13A, DEK, MIR548A1, PIP, KCNH2, ABCB8, ASIC3,
TMEM176A, TMEM176B, ZBTB7A, FAM8A1, NUP153, BTBD6, PACS2, PRKD1, OAZ1, JSRP1, PEAK3, LINGO3, THOP1, SNORD37, EEF2, ZNF783, ZNF212, ZNF746, ZNF777, TMUB1, CD24, CLEC14A, SSTR1, MRGPRX2, SF3A2,
OR4L1, GBX1, PRKAG2-AS1, ASB10, NLRP14, GPLD1, LINC01003, FABP5P3, DOT1L, ELOVL2, MAK, TMEM14B, TMEM170B, BMAL1, H2BC4, H2AC6, H2BC8, H2AC8, MIR3907, CRYGN, WDR86-AS1, MIR4486, MIR4694, LOC100126784, RHEB,
OR2J2, NAV2-AS5, LOC285847, RPS13, WDR86, MIR671, ABCF2, SMARCD3, CHPF2, FKBP5, IFI27L2, ZNF282, RCOR1, MCUR1, CD83, BTBD7, KCNK13, C7orf33, ANO3, AMN, NUDT14, CLBA1, NAMPT, JAG2, GCLC,
MIR153-2, NUP205, RABGGTA, TGM1, PRDM15, DHRS1, SNORD113-1, MEG8, SNORD113-2, C7, DLK1, SNORD114-1, SNORD114-6, SNORD114-5, SNORD114-4, MIR337, MIR136, MIR665, MIR493, MIR2392, MIR433, MIR432, MIR431, SNORD113-9, SNORD113-4,
SNORD113-5, SNORD113-6, SNORD113-7, RTL1, MIR127, SNORD114-3, SNORD114-2, WT1-AS, LINC-PINT, LOC100294145, MIR624, LOC100506071, TRIM39-RPP21, TRIM39, MTRNR2L8, MIR4485, SBF2-AS1, ADM, PPP4R4, SERPINA10, HLA-DQB2, ACTR3C, RNF39, LGMN, DTD2,
MIR4503, PPM1L, SLC25A47, ST7, OR5P3, GSKIP, EML1, OR10A3, RFPL4A, SLAIN2, ATG2B, OVCH2, SMPD1, APBB1, CAVIN3, CNGA4, STRN3, FASTK, CCKBR, OR6A2, OR2AG1, TMPRSS9, OR10A5, OCIAD1, NOTCH4,
MRPL17, GVINP1, AOC1, PPP1R3A, PIAS4, FOXN3-AS1, IFI27, IFI27L1, BRF1, MIR548D2, MIR548AA2, EGLN3, LOC155060, SLC25A29, MIR345, FGF1, BAZ1A, CWH43, ZDHHC13, XRCC2, FAM3B, TMEM14C, H4C4, H2BC6, GFOD1,
CHD7, H4C5, H3C4, H2BC7, H2AC7, PDIA4, FAM181A, FAM181A-AS1, BTN2A1, PAPOLA, AK7, CCDC197, MIR4639, MYLIP, C11orf16, SCUBE2, KRT8P41, NRIP3, MIR5691, TMEM9B, SOX6, PDE9A, ELP4, NUB1, HHIPL1,
FOXP2, WEE1, KCNB2, SERPINA4, SERPINA5, SERPINA13P, SERPINA12, SERPINA9, SERPINA11, TCL6, TCL1B, TCL1A, HLCS, SYNE3, GLRX5, SCARNA13, SNHG10, ASCL3, CHCHD3, BEGAIN, WDR4, SERGEF, MIR379, SNORD114-31, SNORD114-30,
MIR411, MIR380, SNORD114-27, SNORD114-28, SNORD114-29, MIR299, SNORD114-14, SNORD114-8, SNORD114-9, SNORD114-7, SNORD114-19, SNORD114-18, SNORD114-13, SNORD114-12, SNORD114-11, SNORD114-10, SNORD114-17, SNORD114-16, SNORD114-15, ACTR3B, MIR770, MEG3, SRP54, UCHL1, COCH,
ZBED5-AS1, SNORD97, ZBED5, EIF4G2, RNF141, LYVE1, DDX24, OTUB2, SERPINA1, NSUN7, WARS1, EVL, DEGS2, PIP5K1P1, BLOC1S5, EEF1E1-BLOC1S5, EEF1E1, SCARNA27, OR56A4, OR56A1, OR2AG2, TRIM3, RRP8, TIMM10B, ILK,
ARFIP2, C11orf42, FHIP1B, OR52W1, OR52B2, SND1, IZUMO4, AP4S1, HEATR5A, HECTD1, DCAF4L1, SLC30A9, MIR4299, TAF10, DCHS1, TPP1, CFHR4, KCNK10, TPK1, DICER1, MIR3173, AKIP1, SNORA3A, RPL27A, SNORA3B,
ADGRE1, TRIM66, PRMT2, PDS5A, PHOX2B, LOC401127, RPS6KA5, GALNT11, SHISA3, LIAS, UGDH, YY1, PRR5L, AGAP3, ARHGAP5, SLC24A4, AP3D1, ZNF277, EDN1, PAK1IP1, MIR5689, LINC00518, TFAP2A, TFAP2A-AS1, H1-4,
EFCAB11, INSIG1, MIR5586, CHRNA9, DHRS4, GMPR, E2F8, CSRP3, ZNF143, LOC644656, MIR4802, SERPINA6, MIR1185-2, MIR376A2, MIR376A1, MIR1193, MIR376C, MIR376B, MIR494, MIR889, MIR539, MIR495, MIR300, MIR381, MIR654,
MIR543, MIR1185-1, MIR487B, MIR1197, SERPINA3, MIR323A, MIR758, MIR329-2, MIR329-1, OR52N2, OR52E6, JAZF1, SAMTOR, TRIM6, TRIM6-TRIM34, FAM110B, GARIN1B, TRIM5, TRIM34, LINC00523, HOMER2, CDC42BPB, SNORD114-20, SNORD114-22, SNORD114-23,
SNORD114-21, SNORD114-26, SNORD114-24, SNORD114-25, FOXA1, DKK3, RIC3, NFXL1, NIPAL1, HTR5A-AS1, PAXIP1-DT, CSNK2A3, HCG18, HCG17, LSM8, LDLRAD3, SLC35B3, CTR9, HULC, TXNDC5, HPX, SLC4A2, OR56B4, FBLN5, SHH,
MOB3A, CNPY1, FRYL, OR52E4, KCND2, TMEM33, OR56A3, OR56A5, CDK5, ZAR1, NRN1, ADAT3, SCAMP4, SPON1, CNN2, BEND4, WDR19, RPL9, RFC1, LINC01550, FAR1, H3C3, H2BC3, GCM2, H2BC5,
LOC344967, R3HDM4, COMMD8, IPO7, SNORA23, NAV2-AS4, SLC6A5, ATG9B, MISP, PALM, MIR4745, MIR409, MIR485, MIR154, MIR134, MIR410, MIR668, MIR369, MIR541, MIR412, MIR496, MIR382, MIR323B, MIR656, MIR655,
MIR487A, MIR377, PRIMA1, SETD3, GSC, SNRNP48, TFEC, AZU1, PTBP1, MIR3187, PLPPR3, OR51I1, OR51B4, OR52B6, OR51B6, OR51B2, OR51M1, UBQLN3, UBQLNL, OR52H1, OR52N4, OR52D1, OR56B1, CUL1, WDR25,
CPA6, KDM4B, CFD, ELANE, PRTN3, GAMT, MED16, CNGA1, OR4N2, HTR5A, PXDNL, IRAG1-AS1, LOC285889, RNF32-DT, RNF32, GUF1, DENND5A, YIPF7, CAGE1, RREB1, SSR1, RPS15, BMP6, RIOK1, C19orf25,
PCSK4, REEP6, ADAMTSL5, APC2, HLA-J, CYP46A1, FAM50B, FAM217A, DAZAP1, EN2, MKNK2, CSNK1G2-AS1, BTBD2, MBD3, MEX3D, TLE2, KLF3-AS1, ARHGAP45, FAM3C, ABCA7, MKLN1, GRIN3B, TMEM259, STK33, MIR3691,
WDR18, PPP1R3G, PTPN5, KLHL5, PTTG2, KLB, GRIK1, OR52L1, CAP2, LINC00244, NFIC, SMIM14, MIR4307, EFNA2, FAM174C, UGDH-AS1, ADTRP, RHOH, INSC, CORIN, DICER1-AS1, MEG9, HCG22, DYNC1H1, GNA11,
USP47, HTATSF1P2, NQO2, TUBB2A, LOC100507194, POLRMT, HCN2, RNF126, FGF22, LINC01011, BSG, TUBB2B, OR51I2, OR51Q1, UNC79, POTEG, NDUFS7, MUM1, LMBR1, GNPDA2, OR52J3, OR52E2, MMP26, OR51L1, RIPK1,
BPHL, HBB, HBE1, HBBP1, HBD, OR52A1, OR52A5, PLK5, DTNBP1, HIVEP1, DNHD1, PRP4K, PPFIBP2, ECI2, TLR6, MIR574, TUB, CSNK1G2, FAM114A1, C14orf132, MIR548F4, UQCR11, KLF3, TLR10, ABHD17A,
MIR4801, KLF16, RPP40, PLEKHA7, PGM2, AMPD3, POLR2E, ATP5F1D, MIDN, LY86, DSP, NCAPG2, RELL1, CIRBP-AS1, CLVS1, ATP10D, VRK1, SERPINB6, SERPINB9P1, SERPINB9, MIR4645, OXSM, LINC00692, GZMM, CDC34,
KCNJ11, TPGS1, CIMAP1D, MADCAM1, GABRA4, EOMES, NGLY1, GALNTL5, LMO1, ABCC8, GABRG1, LINC02914, OLFML1, APBB2, OR51V1, HBG1, TEX56P, MIPOL1, TLR1, KISS1R, GPX4, OPCML, KMT2C, LOC100506585, CDYL,
RHOG, PGAP2, TMPRSS2, SYCP2L, C6orf52, CIRBP, MET, E2F3, GABRA2, SUSD5, LRRC3B, ATP6V0E2, PRSS57, CCDC85C, NR1D2, CCNK, LINC00691, TRIM22, TOP2B, MIR4442, AZI2, CMC1, C2CD4C, LOC100506207, EZH2,
ITPK1, COX7B2, SYT9, CTAGE15, ZNF215, LOC100288123, MIR1909, REXO1, ARHGEF35, IP6K3, KRTAP5-AS1, KRTAP5-4, KRTAP5-1, KRTAP5-2, DUSP8, OR7E12P, MRGPRG, MRGPRE, MRGPRG-AS1, ZNF195, MIR128-2, LOC100506082, ART1, NUP98, CHRNA10,
N4BP2, ARID3A, PDCD6IP, LINC00645, UBP1, TH, INS, TRPM5, TSPAN32, CD81, ASCL2, TSSC4, C11orf21, MIR4686, CBARP, CCHCR1, MIR4687, KCNQ1DN, TMPPE, PRSS45P, FBXL2, GPD1L, ELOVL2-AS1, EPM2AIP1, LINC00317,
ATP6V0E2-AS1, HCG9, THRB-AS1, HCP5, MIR4792, HCG26, MBOAT1, FSTL3, PRIM2, DCLK3, GALC, OR52K1, TRIM21, OR51D1, TRIM68, OR51E2, OR52I2, OR52I1, DIP2A, TXK, OR51F1, ART5, UBE2K, KRTAP5-5, CTSD,
IFITM10, BDKRB2, KRTAP5-3, OR52B4, TSSC2, TRAF3, HLA-DQA1, RRM1, ATP8A1, CCDC88C, LINC00960, FRG2C, POTED, PXDC1, IGF2, INS-IGF2, MIR483, IGF2-AS, ERG, GCNT2, NEDD9, OR51E1, CRTAP, DYNC1LI1, CMTM6,
ZNF860, TMEM41B, TUNAR, POLR1HASP, MICA, LOC100129345, OR52K2, TRANK1, OR52M1, PLPP2, MIR1324, MICAL2, LINC00308, STXBP6, NEK10, NKIRAS1, RPL15, BDKRB1, SERPINB1, OR51T1, OR51S1, OR51F2, OR52R1, IRAG1, HBG2,
KRTAP5-6, FAM99B, MIR4298, TNNT3, TCF3, DSCAM, CCR4, OR51G2, OR51G1, CLIC5, RUNX1, SLC67A1-AS, SLC67A1, CDKN1C, PHLDA2, NAP1L4, CARS1, SNORA54, EPHA1-AS1, KCNQ1OT1, CMTM8, TCAF1, LHFPL3, ASB2, LSP1,
SYT8, TNNI2, CNOT10, GABRB1, STT3B, APRG1, SLC4A7, CLMN, LY86-AS1, LYRM4, C11orf40, SPMAP2, UBE2E1, WRNIP1, MUC6, LINC01600, TOLLIP, MUC2, TOLLIP-DT, MIR3156-3, FAM99A, DENND2B, NWD2, TBC1D1, NUBPL,
PRKAG2, SLC22A13, OXSR1

Gene set: NCIN87
